# ZNF567 (zinc finger protein 567)

Organism: Homo sapiens
Source: ChEA3 tissue library, osteoblast
Content: genes co-expressed with the factor in samples of this tissue

Co-expressed genes (300):
KCNT1, ZNF527, ZNF583, TRIM44, TNR, UBE2Q2P2, NAPB, SREK1, FAM169BP, LILRB4, CYP4A11, NEK5, RPH3A, RP1-130L23.1, ARHGAP8, SCN3B, RBFOX3, SHISAL2A, ZNF345, CATSPERG, MACROD2, ARMC10, AMD1P4, CSMD1, CCT6B,
MAPT, BRWD3, ZNF382, APOC2, CYP2B7P, RBM25, RYR3, USP8, RGR, MYCBPAP, ZNF37A, TRPM3, DYNC1LI2, SFTPB, AC079753.4, INTU, SYNJ2BP, PLA2G4F, STRC, ABO, NLRC3, GRM6, KCNB1, MRPS17P1, CCDC162P,
RP11-382D8.5, FAM9C, KCTD19, ETFBKMT, USP6, CD300E, FCGR2B, GOLGA6L22, ZNF713, NPFFR1, BLOC1S6, CFP, CHN2, SCGB3A2, MTCO3P42, SLC15A2, ATCAY, ATXN3, SCNN1G, IRGM, ZNF347, PLIN5, IQANK1, ACTL7B, RP11-153I24.5,
NEDD4, ZNF471, ZSCAN30, RP11-586D19.1, AIPL1, GSG1, MPIG6B, ONECUT1, CLEC3A, CCDC144NL, MUC17, TMEM182, PRDM7, PLEKHD1, GOLGA6L10, SGK3, PTPRZ1, FBXW12, RP11-398A8.1, PCSK5, ATP4A, CTD-2022H16.1, MTND4P11, RHEX, RP11-402K9.1,
TMEM225, KRT18P1, HTN1, SYT17, RPAP2, KIAA2012, RP11-221H10.1, GLIPR1L2, IGHV3OR16-13, RP11-536C10.3, OPRD1, USP17L22, KB-1562D12.2, RP11-568G20.2, ZNF611, USP17L27, USP17L28, USP17L29, USP17L30, RP11-748L13.2, SRRM4, FAM231C, PADI6, AC002486.2, AKIRIN2P1,
IGKV1OR22-1, IPPKP1, KPNA5, SPATS1, TCEAL4P1, ZNF891, SACK1F, MC2R, RUFY4, ABC7-481722F1.1, ABC9-43961700F1.1, AC000111.4, AC004006.2, AC005034.2, AC005255.6, AC005626.3, AC007136.1, AC007568.1, AC009965.1, AC010095.6, AC010518.3, AC011233.2, AC011513.3, AC011515.2, AC012497.2,
AC016561.1, AC018693.5, AC068831.12, AC073143.1, AC073464.6, AC078899.4, AC078974.2, AC079776.6, AC087499.9, AC090955.5, AC092570.1, AC092646.1, AC093698.4, AC103563.7, AC104306.4, AC104389.32, AC104698.2, AC104843.4, AC105443.2, AC113618.2, AC114755.2, AC114973.1, AC117947.1, AC130464.1, AC134915.1,
AC136352.1, AC136616.2, AC144838.3, ACTR3BP3, ADAM6, AF003529.2, AF146191.8, AF238378.7, AFM, AGGF1P4, AGGF1P7, AL133247.3, AL591704.7, AL591704.9, ANKRD26P2, AP000350.7, AP000351.4, AP000358.5, AP000563.2, AP000641.1, AP000648.6, AP003385.2, APOBEC1, APOBEC3AP1, ARHGAP42P3,
ARL2BPP1, ARL2BPP5, ARL2BPP7, ATP5MC1P1, ATP8A2P1, ACNATP, BCAS2P3, BIRC8, BMI1P1, BMP15, BNIP3P31, BSPH1, BTF3P15, C1QBPP1, C1QL1P1, C2orf69P4, CABP2, CARTPT, CATSPER4, CCNB1IP1P2, CCT4P1, CD24P2, CEACAM4, CEACAMP3, CH17-118O6.4,
CH17-219N22.1, CH17-223I5.1, CH17-60O17.5, CHEK2P3, CHMP1AP1, CLEC6A, CLRN2, CMB9-14B22.1, CNOT7P2, CRIP1P4, CRYGC, CT45A2, CT45A8, CTA-150C2.20, CTAG1B, CTB-23I7.2, CTB-31C7.3, CTB-95B16.1, CTBP2P1, CTC-360J11.6, CTC-447K7.1, CTC-457E21.7, CTC-499B15.1, CTD-2014N11.2, CTD-2017D15.1,
CTD-2117L12.3, CTD-2144E22.11, CTD-2151A2.3, CTD-2267G17.2, CTD-2324A24.2, CTD-2343P13.1, CTD-2355J17.2, CTD-3020H12.3, CTHRC1P1, CUL4AP1, CXorf51A, CYB5AP5, CYCSP44, CYP2AC1P, CYP2C58P, CYP4F10P, CYP4F36P, DEFA4, DEFB121, DPPA5P4, DUSP21, DUX4L8, DUXAP2, DYNLL1P5, EIF5P2,
ELK2AP, ELL2P2, ELL2P3, EXOGP1, FABP3P2, FAM166AP7, FCF1P6, FGF3, FGFR3P5, FGFR3P6, FOXR2, FSHB, FTH1P14, FTLP13, FXYD6P2, GAPDHP26, GDF2, GEMIN8P2, GHC-1077H7.2, GP9, MAS1LP2, GS1-164F24.1, GS1-383H3.6, GS1-388B5.4, GS1-388B5.6
